TNF signaling pathway
Homo sapiens, miEAA, miRPathDB KEGG mature

microRNAs (52):
hsa-miR-155-5p hsa-miR-98-5p hsa-miR-199a-3p hsa-miR-34a-5p hsa-miR-138-5p hsa-miR-184 hsa-miR-625-3p hsa-miR-29b-3p hsa-miR-133b hsa-miR-550a-3p hsa-miR-15a-5p hsa-miR-29a-3p hsa-miR-7152-3p hsa-miR-668-3p hsa-miR-3134 hsa-miR-214-3p hsa-miR-6853-5p hsa-miR-203a-5p hsa-miR-196b-5p hsa-miR-204-5p hsa-miR-21-5p hsa-miR-223-3p hsa-miR-19a-3p hsa-miR-2861 hsa-miR-143-3p
hsa-miR-422a hsa-miR-146a-5p hsa-miR-203a-3p hsa-miR-664a-3p hsa-miR-8080 hsa-miR-128-3p hsa-miR-302a-5p hsa-miR-451a hsa-miR-4789-3p hsa-miR-221-3p hsa-miR-139-5p hsa-miR-125b-5p hsa-miR-7-5p hsa-miR-124-3p hsa-miR-29c-3p hsa-miR-9-3p hsa-miR-624-5p hsa-miR-101-3p hsa-miR-887-3p hsa-miR-126-3p hsa-miR-708-5p hsa-miR-3178 hsa-miR-892b hsa-miR-490-5p hsa-miR-199a-5p
hsa-miR-125a-5p hsa-miR-4643
